Organism: Homo sapiens
Source: miEAA, miRWalk GO mature

microRNAs (28):
- hsa-miR-378a-3p
- hsa-miR-99a-5p
- hsa-miR-221-3p
- hsa-let-7a-5p
- hsa-miR-192-5p
- hsa-miR-197-3p
- hsa-miR-218-5p
- hsa-miR-196a-3p
- hsa-miR-215-5p
- hsa-miR-92a-3p
- hsa-miR-133b
- hsa-miR-17-5p
- hsa-miR-139-5p
- hsa-miR-324-3p
- hsa-miR-15b-5p
- hsa-miR-26a-5p
- hsa-miR-30c-5p
- hsa-miR-615-3p
- hsa-let-7c-5p
- hsa-miR-21-5p
- hsa-miR-186-5p
- hsa-miR-484
- hsa-miR-124-3p
- hsa-miR-1229-3p
- hsa-miR-1-3p
- hsa-miR-30a-5p
- hsa-miR-92b-3p
- hsa-miR-17-3p

microRNA set: GO0033119 negative regulation of rna splicing
